Transcription factor: PRRX1 (paired related homeobox 1)
Species: Homo sapiens
Database: ChEA3 tissue library, innate immunity
Content: genes co-expressed with the factor in samples of this tissue

Co-expressed genes (300):
DCN, ISLR, FBN2, HSPB6, ASPN, CYP39A1, DPT, TWIST2, LHX8, PTGFR, CCKAR, PCOLCE, PCSK9, PSG1, COL16A1, FBLN1, PAMR1, SVEP1, PAX9, CPXM2, ABI3BP, PDGFRB, MFAP4, XG, PDGFRA,
CCL11, LCE2A, DDR2, F10, FMOD, PODN, CD248, FST, FOXF2, LURAP1L, THY1, HSPB2, COL6A6, HAND2, NLRP10, PSG9, FGF5, OMD, MXRA8, ITGA8, GALNT5, PSG10P, OR10A6, EHD2, ANGPTL2,
IL13RA2, SGCD, CAVIN1, F2R, SOD3, PSG5, SSTR1, SH3D19, EFEMP2, GAS1, SH2D5, CYS1, FAP, PERP, ADAM33, PCDHGA12, TGFBR3, C1R, BGN, NTN4, LOXL1, SUGCT, KDELR3, THSD4, HSPB2-C11orf52,
LRRN4CL, SERPINE2, PARVA, CAV1, COL15A1, HSPG2, JCAD, LAMA4, FBN1, PRKG1, PRELP, SLIT3, CREB3L1, CAMK2N1, GPC3, CLMP, ITGBL1, GALNT16, VASN, GLT8D2, FAM114A1, RAB3B, RECK, SCARA3, MXRA5,
COL6A3, CCDC80, SRPX, CXCL12, SLC1A1, CLGN, MMP2, GPX8, OLFML2A, COL6A1, PCDHGA4, SCARF2, LAMB1, COL12A1, GLIS1, HRCT1, RASGRF2, PSG8, LAYN, GPR176, MEOX2, GREM1, DSEL, PLA2G3, PRRX2,
KRTAP1-5, GSTM5, MME, BMPER, PSG7, PAGE5, SLC66A1LP, P3H3, CPZ, FGF7, PCDHGA2, CMKLR2, CNTN3, CST1, SFRP1, PGRMC1, GNG11, OR7E12P, COL10A1, TBX2, GNG12, RP11-114M1.3, F2RL2, DLC1, AOX1,
TMEM98, PXDN, ZCCHC24, RAB27B, CCN1, MFAP2, FAM162B, EGFR, EVA1A, LRP11, ADAMTS12, SLC16A2, ARSJ, AJUBA, NPR2, CCN4, SEMA5A, C1QTNF5, FNDC1, ADRA1B, RRAS2, LTBP1, ACKR4, OSMR, PDE5A,
APCDD1, EHBP1, MAB21L1, MKX, SH2D4A, MGARP, GLIS2, TRAM2, MYLK, LAMC1, FAM86GP, KANK2, FBLN5, INSRR, SHISAL1, ADAMTS5, BX842568.1, AEBP1, SLC7A14, SYT7, PTH1R, CFL2, FSTL1, PGRMC2, LOX,
CTHRC1, C1S, RP5-878I13.2, LUM, TEAD3, EFEMP1, CDH11, SLC2A10, FKBP10, NFATC4, SYDE1, BARX1, SLC38A4, ARHGAP23, PRSS23, DSTN, LPAR1, IL34, LMO7, KIRREL1, TGFB1I1, AC004231.7, RCAN2, CNTNAP1, TSPAN9,
NR2F1, SP5, CYBRD1, MXRA7, CABCOCO1, SERPINH1, CAND2, MFGE8, LRIG3, KCNK2, STEAP2, ERBB2, IGF2, RND3, PLSCR4, FOXL1, FRMD6, HOXA2, MAMSTR, ADAMTSL1, ATP8B1, SLC7A4, NFASC, NFIX, LTBP4,
SNED1, CALD1, CCN2, RNF150, FAT4, TEAD1, PTGIS, FBXL7, TMEM237, ITGB1, LIMA1, STC2, FHOD3, CEACAMP7, RAB23, RASL12, OR10Y1P, PTPRK, TNFRSF11B, CAV2, CCDC178, PLCD3, AADAT, YAP1, COX7A1,
CDC14B, ETV1, PCDHB7, PRUNE2, SGIP1, PCDH18, MASP1, RSPO1, COL6A2, PGF, ALDH1L2, AC009237.17, AC009238.7, SYNC, FZD7, PLCB4, TSPAN5, NR2F2, PRSS12, AMOTL1, PPL, ARHGAP29, CHN1, FAM180A, EVC
